Organism: Homo sapiens
Source: Harmonizome dataset Pathway Commons Protein-Protein Interactions
Set type: interacting protein
Association: protein-protein associations from low-throughput or high-throughput protein-protein interaction data
Measurement: association by data aggregation

Genes (1):
- TYROBP (transmembrane immune signaling adaptor TYROBP)

Gene set: CLEC5A
C-type lectin domain family 5, member A. This gene encodes a member of the C-type lectin/C-type lectin-like domain (CTL/CTLD) superfamily. Members of this family share a common protein fold and have diverse functions, such as cell adhesion, cell-cell signalling, glycoprotein turnover, and roles in inflammation and immune response. The encoded type II transmembrane protein interacts with dnax-activation protein 12 and may play a role in cell activation. Alternative splice variants have been described but their full-length sequence has not been determined. [provided by RefSeq, Jul 2008] (NCBI Entrez Gene Database, 23601)
Link: http://www.ncbi.nlm.nih.gov/gene/23601
